# ovulation cycle

Organism: Macaca mulatta
Source: Gene Ontology annotations
Aspect: biological process
Evidence codes: IEA electronic annotation; ISS sequence or structural similarity

The type of sexual cycle seen in females, often with physiologic changes in the endometrium that recur at regular intervals during the reproductive years.

Genes annotated directly (2):
- TYRO3 (TYRO3 protein tyrosine kinase): involved in, ISS
- BMPR1B (bone morphogenetic protein receptor type 1B): involved in, IEA

Further genes annotated to more specific terms (14):
- LHCGR (luteinizing hormone/choriogonadotropin receptor)
- NRIP1 (nuclear receptor interacting protein 1)
- TNFAIP6 (TNF alpha induced protein 6)
- FSHB (follicle stimulating hormone subunit beta)
- FSHR (follicle stimulating hormone receptor)
- ZNF830 (zinc finger protein 830)
- SLIT3 (slit guidance ligand 3)
- EGR1 (early growth response 1)
- INHBA (inhibin subunit beta A)
- PTN (pleiotrophin)
- NPR2 (natriuretic peptide receptor 2)
- SLIT2 (slit guidance ligand 2)
- NPPC (natriuretic peptide C)
- MDK (midkine)

Identifier: GO:0042698
Parent terms: is a rhythmic process; is a multicellular organismal reproductive process
Child terms with annotated genes: ovulation cycle process (12); estrous cycle (3)
